medium-chain fatty acid-CoA ligase activity
Sus scrofa, Gene Ontology annotations

Catalysis of the reaction: a medium-chain fatty acid + ATP + CoA = a medium-chain fatty acyl-CoA + AMP + diphosphate. A medium-chain fatty acid has an aliphatic tail containing 6 to 12 carbons.

Identifier: GO:0031956
Synonyms: medium-chain fatty-acid-CoA ligase activity; medium-chain-fatty-acid-CoA ligase activity
Parent terms: is a fatty acid-CoA ligase activity
Aspect: molecular function
Evidence codes: IBA biological aspect of ancestor; IEA electronic annotation

Genes annotated directly (1):
- ACSF2 (acyl-CoA synthetase family member 2): enables, IEA; IBA

Genes annotated directly: enables, IEA (4):
ACSM3 ACSM4 ACSM5 LOC100510957
